GO term: hemoglobin biosynthetic process
Species: Gallus gallus
Database: Gene Ontology annotations
Description: The chemical reactions and pathways resulting in the formation of hemoglobin, an oxygen carrying, conjugated protein containing four heme groups and globin.
Identifier: GO:0042541
Synonyms: haemoglobin biosynthesis; haemoglobin biosynthetic process; hemoglobin anabolism; hemoglobin biosynthesis; hemoglobin formation; hemoglobin synthesis
Parent terms: is a macromolecule biosynthetic process; is a hemoglobin metabolic process
Aspect: biological process
Evidence codes: IBA biological aspect of ancestor; IEA electronic annotation; ISS sequence or structural similarity

Genes annotated directly (3):
- ALAS1 (5'-aminolevulinate synthase 1): involved in, IBA
- INHA (inhibin alpha subunit): involved in, IEA
- INHBA (inhibin beta A subunit): involved in, IEA; ISS
